Relations of Homo sapiens GABPB1 in MSigDB transcription factor motif sets, through Pathway Commons

GABPB1 controls expression of AAAS; ACAD11; ACIN1; ACP2; ACTR2; ACVR2A; AGL; AKAP12; AKT1S1; ALX3; AP1M1; AP5M1; ARF3; ARHGAP1; ARHGAP4; ARHGEF7; ARL5B; ARPC5; ATP6V1D; AZI2; B3GAT3; BATF2; BAZ1A; BCL2; BCL2L1.
GABPB1 controls expression of BIN3; BTAF1; C14orf119; CAP1; CBX8; CCDC85B; CD2BP2; CDC123; CELF1; CHERP; CHUK; CKS1B; CLMN; CNPPD1; COQ10B; COX15; CPEB4; CPSF7; CPT2; CRB3; CSAD; CSGALNACT2; CSNK2B; CTTNBP2NL; CUTC.
GABPB1 controls expression of CWC25; DAXX; DAZAP2; DCTN5; DCUN1D3; DDIT3; DDOST; DDX39B; DDX5; DDX50; DHX8; DIABLO; DLST; DNAJC1; DNAJC7; DNMT1; DPP8; DR1; DRP2; DTX2; E2F4; EDC3; EDC4; EGR2; EIF2B2.
GABPB1 controls expression of EIF2S1; EIF3D; EIF5A; ELK4; EMG1; EPN1; ERCC1; EXOC5; FAM174A; FBXL9P; FBXO22; FBXO3; FBXW9; FGFR1OP2; FIBP; FMR1; FRS2; FYCO1; GNAI2; GNAI3; GNL2; GPANK1; GSPT1; GTF2A2; GTF3C1.
GABPB1 controls expression of GTSF1; HERC4; HMBOX1; HMG20A; HNRNPD; HSPH1; ING4; INSIG2; INTS13; INTS3; INTS9; IQGAP1; ITFG1; ITM2C; KAT5; KCNAB2; KDM5C; KICS2; KMT5A; KTI12; LIN28A; LINC03124; LRRC1; LRRC41; LRRC49.
GABPB1 controls expression of LSR; LZIC; MARK3; MED8; MEGF8; MLEC; MON1B; MRPL3; MSANTD2; MTF1; MTMR2; MTMR4; MTPN; NANS; NF1; NIPBL; NKIRAS2; NLRC3; NMNAT1; NR1H2; NRAS; NUDT21; NUDT5; ODAD3; PAFAH1B2.
GABPB1 controls expression of PALB2; PHB2; PHF23; PHF6; PHKB; PLOD3; POMP; PPME1; PRDX5; PRKACB; PRKCSH; PRPF19; PSENEN; PSMD12; PSMD13; PTRH2; PYM1; PYROXD1; RAB1B; RAB25; RAP2C; RETREG2; RGL1; RGS19; RMND5B.
GABPB1 controls expression of RNPS1; RPL27; RPL29; RPL34; RPL34-DT; RPL37; RPL6; RPS10; RPS18; RPS5; RRAS; SCAMP2; SCN4B; SDHAF2; SDHD; SEC11A; SEC24C; SENP1; SERBP1; SF3B4; SHC1; SIRT3; SLC6A14; SPTY2D1; SRSF4.
GABPB1 controls expression of SRSF6; STK11IP; STK4; SYNRG; SYT5; SYVN1; SZRD1; TBC1D17; TBCC; TCF7; TFCP2; THAP10; TIGD6; TIMM8B; TM2D3; TMEM208; TMUB2; TNFRSF1A; TNKS2; TOMM22; TOMM40; TOMM70; TRIM44; TRMT112; TSPAN31.
GABPB1 controls expression of TUFM; TYMP; U2AF1L4; UBA1; UBA5; UBE2F; UBE2N; UBXN1; UFC1; UGGT2; UHMK1; UQCRH; USF1; VAX1; VMP1; VPS52; VPS53; WDR74; WWP2; ZBTB11; ZBTB26; ZBTB41; ZDHHC5; ZFHX3; ZNF184.
GABPB1 controls expression of ZNF22; ZNF22-AS1; ZNF23; ZNF322; ZNF384; ZNF408; ZNF585A; ZNF585B; ZNF687; ZNHIT1.